Organism: Danio rerio
Source: Alliance of Genome Resources disease annotations
Evidence codes: IEA electronic annotation

Associated genes (2):
- scn1laa (sodium channel, voltage-gated, type I-like, alpha): implicated via orthology, IEA based on SCN1A (Hsa)
- scn1lab (sodium channel, voltage-gated, type I like, alpha b): implicated via orthology, IEA based on SCN1A (Hsa)

Disease: familial hemiplegic migraine 3
A familial hemiplegic migraine that has material basis in heterozygous mutation in SCN1A on 2q24.3.
Identifier: DOID:0111183
Synonyms: familial hemiplegic migraine, type 3; FHM3; MHP3
Parent terms: is a familial hemiplegic migraine
